# cellular response to temperature stimulus

Organism: Candida dubliniensis CD36
Source: Gene Ontology annotations
Aspect: biological process
Evidence codes: IEA electronic annotation

Any process that results in a change in state or activity of a cell (in terms of movement, secretion, enzyme production, gene expression, etc.) as a result of a temperature stimulus.

Genes annotated directly (1):
- NRP1 (Nrp1p): acts upstream of or within, IEA

Identifier: GO:0071502
Synonyms: cellular response to thermal stimulus
Parent terms: is a response to temperature stimulus
